cellular response to histamine
Bos taurus, Gene Ontology annotations

Any process that results in a change in state or activity of a cell (in terms of movement, secretion, enzyme production, gene expression, etc.) as a result of a histamine stimulus. Histamine, the biogenic amine 2-(1H-imidazol-4-yl)ethanamine, is involved in local immune responses as well as regulating physiological function in the gut and acting as a neurotransmitter.

Identifier: GO:0071420
Synonyms: cellular response to histamine stimulus
Parent terms: is a response to histamine; is a cellular response to nitrogen compound
Aspect: biological process
Evidence codes: IMP mutant phenotype; ISS sequence or structural similarity

Genes annotated directly (4):
- GABRB1 (gamma-aminobutyric acid type A receptor subunit beta1): involved in, ISS
- GABRB2 (gamma-aminobutyric acid type A receptor subunit beta2): involved in, ISS
- GABRG2 (gamma-aminobutyric acid type A receptor subunit gamma2): involved in, ISS
- HRH1 (histamine receptor H1): involved in, IMP PMID:1722337
